Organism: Schizosaccharomyces pombe
Source: PomBase single-locus phenotype annotations

Genes whose perturbation gives this phenotype (1):
- cdr2 (serine/threonine protein kinase Cdr2): cdr2-E177A (amino_acid_mutation, Not assayed or wild type, microscopy) PMID:29514920

Phenotype: decreased protein dwell time during intermittent localization to Cdr2 medial cortical node complex
A cellular process phenotype observed in the vegetative growth phase of the life cycle in which a protein that is normally localized intermittently to the Cdr2 medial cortical node complex is associated with the complex for periods of shorter duration than normal.
Identifier: FYPO:0006609
Synonyms: decreased protein dwell time during intermittent localization to Cdr2 medial cortical node complex during vegetative growth; decreased protein dwell time during transient localization to Cdr2 medial cortical node complex; reduced protein dwell time during intermittent localization to Cdr2 medial cortical node complex
Parent terms: is a abnormal intermittent protein localization to Cdr2 medial cortical node complex
